# NAD(P)HX epimerase activity

Organism: Rattus norvegicus
Source: Gene Ontology annotations
Aspect: molecular function
Evidence codes: IBA biological aspect of ancestor; IDA direct assay; IEA electronic annotation; ISO sequence orthology; ISS sequence or structural similarity

Catalysis of the reactions: (6R)-NADHX = (6S)-NADHX and (6R)-NADPHX = (6S)-NADPHX.

Genes annotated directly (1):
- Naxe (NAD(P)HX epimerase): enables, IDA PMID:24611804; IEA; ISS; IBA; 1 more

Identifier: GO:0052856
Parent terms: is a racemase and epimerase activity
